keratosis
Homo sapiens, Rat Genome Database disease ontology annotations

A skin disease characterized_by growth of keratin on the skin or mucous membranes.

Identifier: DOID:161
Synonyms: Keratoderma Blennorrhagicum; Keratoma; Keratomas; Keratoses; Keratosis Blennorrhagica
Parent terms: is a skin disease
Child terms with annotated genes: erythrokeratodermia variabilis (9); acrokeratosis verruciformis (1); PLACK syndrome (1); ichthyosis (78); keratosis follicularis (16); palmoplantar keratosis (39); porokeratosis (6); seborrheic keratosis (3); cholesteatoma (25); actinic keratosis (4); Urban Schosser Spohn Syndrome (1); Parakeratosis (3); Sclerotylosis (1); Keratolytic Winter Erythema (1)
Evidence codes: EXP inferred from experiment; IAGP association of genotype and phenotype; ISO sequence orthology

Genes annotated directly (11):
- AHR (aryl hydrocarbon receptor): EXP from CTD PMID:27869817
- GSTM1 (glutathione S-transferase mu 1): susceptibility, IAGP PMID:12485442
- NFE2L2 (NFE2 like bZIP transcription factor 2): EXP from CTD PMID:20404090
- TP53 (tumor protein p53): EXP from CTD PMID:16930632
- MPO (myeloperoxidase): EXP from CTD PMID:14580687 | susceptibility, IAGP PMID:14580687
- CAT (catalase): EXP from CTD PMID:14580687 | susceptibility, IAGP PMID:14580687
- ASIP (agouti signaling protein): ISO from CTD PMID:32937126
- KRT1 (keratin 1): EXP from CTD PMID:35363433
- KRT10 (keratin 10): EXP from CTD PMID:35363433
- KEAP1 (kelch like ECH associated protein 1): EXP from CTD PMID:20404090
- JUP (junction plakoglobin): IAGP from ClinVar

Further genes annotated to more specific terms (162):
NIPAL4 GBA1 FGF2 SULT2B1 ABHD5 PSAT1 GJB3 SUV39H2 FDPS CASP14 CYP4F22 RELA ST14 CAST DSP CSNK2A1 TNFRSF13B TRPM4 MDM2 SPINK5 CIROP KDSR LTV1 DKC1 PHIP
LBR SLC27A4 EBP SERPINA12 AHCY ELOVL1 KRT6C KRT16 SNAP29 PNPLA2 IL1R1 ATP2A2 ARSL AQP5 SLC12A2 PNPLA1 TRPV3 TNNT2 BRCA2 STIM1 CFTR NOTCH1 ABCA12 ASPRV1 TGM1
ALDH3A2 DSP-AS1 SUPV3L1 SACK1H CIC GJB4 GJA1 IL6 TLR2 OCA2 DHDDS UGCG PIK3CA PIGA MMP1 CST6 CCDST AAGAB CTSC ANXA1 SLC17A9 CARMIL2 GTF2H5 TUFT1 LRP1
MVD ELOVL4 CYP26A1 TRPV4 CDKN1A GJB6 STS SPINT1 LAMB3 AIRE SLURP2 MMP2 SDR9C7 CLDN1 FGFR3 IL1B SMARCAD1 MVK AP1S1 CLCN5 TUBA8 ENPP1 SERPINB7 KRT2 RSPO1
MTOR CERS3 SREBF1 PIEZO2 HIF1A KRT83 PHGDH STAT4 STXBP1 ARID1B GJB2 LIPN MAP2K1 ALOXE3 PERP PIGL PLCG1 ORAI1 SACK1G HGF IGFBP3 IL1A KANK2 BRAF KLK11
TLR4 KRT14 WNT10A TNF KMT2D KNSTRN ICAM1 IL2RB PMVK SASH1 TGFB1 IL2 ADNP KRT9 COL7A1 MPLKIP SLURP1 DYNC2H1 VEGFA ALOX12B MBTPS2 MMP9 NSDHL CTSB MEFV
AP1B1 PRSS8 EREG RNU6ATAC KRT5 MYC RNU12 RHBDF2 DSG1 FLG VPS33B ERCC2
